# myopathy, lactic acidosis, and sideroblastic anemia 1

Organism: Homo sapiens
Source: GenCC gene-disease validity submissions

Genes (1):
- PUS1 (pseudouridine synthase 1): moderate (autosomal recessive, Ambry Genetics); strong (autosomal recessive, Labcorp Genetics (formerly Invitae)) PMID:17056637 PMID:19731322; definitive (autosomal recessive, G2P) PMID:17056637 PMID:25227147; strong (autosomal recessive, PanelApp Australia) PMID:15108122 PMID:17056637; 1 more

Identifier: MONDO:0024553
